Mycophenolic Acid
Homo sapiens, Harmonizome dataset CTD Gene-Chemical Interactions

Link: http://ctdbase.org/detail.go?type=chem&acc=D009173
Set type: chemical
Association: gene-chemical associations by manual literature curation
Measurement: association by literature curation

Genes (28):
MAPK9, STAT5A, LYN, RAC1, BCL2, NR1I2, MAPK3, CXCL2, RPS6, RELA, AKT1, PRKCA, BAX, TNF, IL2, CXCL8, CYP2C8, MAPT, UGT1A9, CYP3A4, CYP3A5, CASP3, ATF1, MAPK8, GSK3B,
CREB1, CDKN1B, MAPK1
